# Arrestins (ARR)

Organism: Homo sapiens
Source: HGNC gene groups

Alpha arrestins (ARRDC) (6):
ARRDC1, ARRDC2, ARRDC3, ARRDC4, ARRDC5, TXNIP

Classical arrestins (ARR) (4):
- ARR3 (arrestin 3)
- ARRB1 (arrestin beta 1)
- ARRB2 (arrestin beta 2)
- SAG (S-antigen visual arrestin)

Identifier: HGNC group 1241
Child terms with annotated genes: Alpha arrestins (ARRDC) (6); Classical arrestins (ARR) (4)
